# regulation of skeletal muscle contraction by regulation of release of sequestered calcium ion

Organism: Canis lupus familiaris
Source: Gene Ontology annotations
Aspect: biological process
Evidence codes: IBA biological aspect of ancestor; IEA electronic annotation

Any process that modulates the frequency, rate or extent of skeletal muscle contraction via the regulation of the release of sequestered calcium ion by sarcoplasmic reticulum into cytosol. The sarcoplasmic reticulum is the endoplasmic reticulum of striated muscle, specialised for the sequestration of calcium ions that are released upon receipt of a signal relayed by the T tubules from the neuromuscular junction.

Genes annotated directly (1):
- CASQ1 (calsequestrin 1): involved in, IBA; IEA

Identifier: GO:0014809
Parent terms: is a regulation of release of sequestered calcium ion into cytosol by sarcoplasmic reticulum; is a regulation of skeletal muscle contraction by calcium ion signaling
